Organism: Gallus gallus
Source: Gene Ontology annotations
Aspect: biological process
Evidence codes: IEA electronic annotation

Genes annotated directly: involved in, IEA (15):
GPR52 OPN1LW RHO OPN4-1 LOC771085 RRH OPN1SW OPN1MSW OPN5L2 OPNP OPN5 OPN4 RGR OPN5L1 OPN2SW

Further genes annotated to more specific terms (3):
- PDE6C (phosphodiesterase 6C)
- GNAT2 (G protein subunit alpha transducin 2)
- GNAT3 (G protein subunit alpha transducin 3)

GO term: detection of visible light
The series of events in which a visible light stimulus is received by a cell and converted into a molecular signal. A visible light stimulus is electromagnetic radiation that can be perceived visually by an organism; for organisms lacking a visual system, this can be defined as light with a wavelength within the range 380 to 780 nm.
Identifier: GO:0009584
Parent terms: is a detection of light stimulus
Child terms with annotated genes: phototransduction, visible light (4)
